# negative regulation of integrin activation

Organism: Macaca mulatta
Source: Gene Ontology annotations
Aspect: biological process
Evidence codes: IEA electronic annotation; ISS sequence or structural similarity

Any process that stops, prevents, or reduces the frequency, rate, or extent of integrin activation.

Genes annotated directly (2):
- JAM3 (junctional adhesion molecule 3): involved in, IEA
- PTGER4 (prostaglandin E receptor 4): involved in, IEA; ISS

Identifier: GO:0033624
Synonyms: negative regulation of integrin complex activation
Parent terms: is a negative regulation of protein-containing complex assembly; is a regulation of integrin activation
Regulates: negatively regulates integrin activation
